Organism: Rattus norvegicus
Source: Rat Genome Database disease ontology annotations
Evidence codes: ISO sequence orthology

Genes annotated directly (1):
- Alox5 (arachidonate 5-lipoxygenase): ISO PMID:12773506

Disease: pleuropneumonia
A pneumonia accompanied by inflammation of the pleura and accumulation of pus in the pleural space caused by bacteria.
Identifier: DOID:14319
Synonyms: pleuropneumonias
Parent terms: is a pleurisy; is a pneumonia
